Category: Stress response: C-type Lectin
Species: Caenorhabditis elegans
Database: WormCat

Genes (257):
C25G4.17 C43H6.6 C49C3.11 C54G4.4 clec-1 clec-10 clec-100 clec-101 clec-102 clec-103 clec-104 clec-105 clec-106 clec-107 clec-108 clec-109 clec-11 clec-110 clec-111 clec-112 clec-113 clec-114 clec-115 clec-116 clec-117
clec-118 clec-119 clec-12 clec-121 clec-122 clec-123 clec-124 clec-125 clec-126 clec-127 clec-128 clec-129 clec-13 clec-130 clec-132 clec-133 clec-134 clec-135 clec-136 clec-137 clec-138 clec-139 clec-140 clec-141 clec-142
clec-143 clec-144 clec-145 clec-146 clec-147 clec-148 clec-149 clec-15 clec-150 clec-151 clec-153 clec-156 clec-157 clec-158 clec-160 clec-161 clec-162 clec-163 clec-164 clec-165 clec-166 clec-167 clec-168 clec-169 clec-17
clec-170 clec-171 clec-172 clec-173 clec-174 clec-175 clec-176 clec-177 clec-178 clec-179 clec-18 clec-180 clec-181 clec-182 clec-183 clec-184 clec-185 clec-186 clec-187 clec-189 clec-19 clec-190 clec-191 clec-193 clec-194
clec-195 clec-196 clec-197 clec-198 clec-199 clec-2 clec-20 clec-202 clec-203 clec-204 clec-205 clec-206 clec-207 clec-208 clec-209 clec-21 clec-210 clec-212 clec-213 clec-214 clec-215 clec-216 clec-217 clec-218 clec-219
clec-22 clec-221 clec-222 clec-223 clec-224 clec-225 clec-226 clec-227 clec-228 clec-229 clec-230 clec-231 clec-232 clec-233 clec-234 clec-238 clec-239 clec-24 clec-240 clec-241 clec-242 clec-243 clec-245 clec-246 clec-247
clec-248 clec-249 clec-25 clec-250 clec-251 clec-252 clec-254 clec-255 clec-256 clec-257 clec-258 clec-26 clec-260 clec-261 clec-262 clec-263 clec-264 clec-265 clec-266 clec-27 clec-28 clec-29 clec-3 clec-31 clec-32
clec-33 clec-34 clec-35 clec-36 clec-37 clec-38 clec-39 clec-4 clec-40 clec-41 clec-42 clec-43 clec-44 clec-45 clec-47 clec-48 clec-49 clec-5 clec-50 clec-51 clec-52 clec-53 clec-54 clec-55 clec-56
clec-57 clec-58 clec-59 clec-6 clec-60 clec-61 clec-62 clec-63 clec-64 clec-65 clec-66 clec-67 clec-68 clec-7 clec-70 clec-71 clec-72 clec-73 clec-74 clec-75 clec-76 clec-78 clec-79 clec-8 clec-80
clec-82 clec-83 clec-84 clec-85 clec-86 clec-87 clec-88 clec-89 clec-9 clec-90 clec-91 clec-92 clec-93 clec-94 clec-95 clec-96 clec-97 clec-98 clec-99 cwp-5 F17B5.10 F52E1.2 F56A4.2 gop-1 hrg-11.2
hrg-11.3 irg-7 K04H8.2 R02F11.12 Y38H6C.8 Y54G2A.37 ZK39.9
